# presumptive sinus venosus

Organism: Danio rerio
Source: Alliance of Genome Resources curated wild-type expression
Aspect: zebrafish anatomy

Portion of tissue that is part of the heart tube and will become the sinus venosus.

Genes expressed here (5):
- myh6 (myosin, heavy chain 6, cardiac muscle, alpha): (Pharyngula:Prim-5, RNA in situ) PMID:18479184
- tbx18 (T-box transcription factor 18): (Pharyngula:Prim-25, RNA in situ) PMID:12175500
- myl7 (myosin, light chain 7, regulatory): (Pharyngula:Prim-5, RNA in situ) PMID:26732840; (Pharyngula:Prim-25, RNA in situ) PMID:26732840
- isl1a (ISL LIM homeobox 1a): (Pharyngula:Prim-5, RNA in situ) PMID:29361575
- tbx5a (T-box transcription factor 5a): (Pharyngula:Prim-15, RNA in situ) PMID:10640716

Identifier: ZFA:0001722
Parent terms: is a anatomical entity; is a portion of tissue; part of heart tube
